Mapre1
Mus musculus, miEAA, miRTarBase mature

microRNAs (17):
- mmu-miR-101a-3p
- mmu-miR-101b-3p
- mmu-miR-129-1-3p
- mmu-miR-129-2-3p
- mmu-miR-144-3p
- mmu-miR-1946a
- mmu-miR-1946b
- mmu-miR-298-5p
- mmu-miR-34a-5p
- mmu-miR-34b-5p
- mmu-miR-34c-5p
- mmu-miR-363-5p
- mmu-miR-449a-5p
- mmu-miR-449b
- mmu-miR-449c-5p
- mmu-miR-546
- mmu-miR-709
